extracellular matrix assembly
Danio rerio, Gene Ontology annotations

The aggregation, arrangement and bonding together of the extracellular matrix.

Identifier: GO:0085029
Parent terms: is a cellular component assembly; is a extracellular matrix organization
Child terms with annotated genes: vitelline membrane formation (1); elastic fiber assembly (12); basement membrane assembly (9)
Aspect: biological process
Evidence codes: IBA biological aspect of ancestor

Genes annotated directly (3):
- has3 (hyaluronan synthase 3): involved in, IBA
- qsox1 (quiescin Q6 sulfhydryl oxidase 1): involved in, IBA
- qsox2 (quiescin Q6 sulfhydryl oxidase 2): involved in, IBA

Further genes annotated to more specific terms (22):
col14a1a lama3 lamb1b lamb2 lamb2l lamb4 mfap4.1 mfap4.10 mfap4.11 mfap4.12 mfap4.13 mfap4.14 mfap4.3 mfap4.5 mfap4.6 mfap4.7 mfap4.8 pxdn si:ch211-158d24.2 si:ch211-241e1.3 si:dkey-163f14.6 vtg2
